Organism: Homo sapiens
Source: Enrichr library Rummagene kinases
Set type: gene sets mined from supplementary tables of open-access papers
Resource: https://rummagene.com/

Genes (132):
- USP47 (ubiquitin specific peptidase 47)
- PPM1G (protein phosphatase, Mg2+/Mn2+ dependent 1G)
- WDR82 (WD repeat domain 82)
- PDCD4 (programmed cell death 4)
- TCERG1 (transcription elongation regulator 1)
- ACSL3 (acyl-CoA synthetase long chain family member 3)
- PSMC1 (proteasome 26S subunit, ATPase 1)
- WAPL (WAPL cohesin release factor)
- RO60 (Ro60, Y RNA binding protein)
- APPL1 (adaptor protein, phosphotyrosine interacting with PH domain and leucine zipper 1)
- PTPN11 (protein tyrosine phosphatase non-receptor type 11)
- RAD21 (RAD21 cohesin complex component)
- STAT1 (signal transducer and activator of transcription 1)
- GNB1 (G protein subunit beta 1)
- GTPBP4 (GTP binding protein 4)
- THOC2 (THO complex subunit 2)
- TMPO (thymopoietin)
- RBM25 (RNA binding motif protein 25)
- TNPO1 (transportin 1)
- USO1 (USO1 vesicle transport factor)
- GNL1 (G protein nucleolar 1)
- DHX16 (DEAH-box helicase 16)
- UBA2 (ubiquitin like modifier activating enzyme 2)
- DDX5 (DEAD-box helicase 5)
- MAP4 (microtubule associated protein 4)
- OPA1 (OPA1 mitochondrial dynamin like GTPase)
- TOP1 (DNA topoisomerase I)
- NUCLEOLIN (nucleolin multifunctional protein)
- SREK1 (splicing regulatory glutamic acid and lysine rich protein 1)
- RSRC2 (arginine and serine rich coiled-coil 2)
- VCP (valosin containing protein)
- HNRNPCL2 (heterogeneous nuclear ribonucleoprotein C like 2)
- CAPN2 (calpain 2)
- RFC1 (replication factor C subunit 1)
- CHD4 (chromodomain helicase DNA binding protein 4)
- ZKSCAN1 (zinc finger with KRAB and SCAN domains 1)
- EEF1A1 (eukaryotic translation elongation factor 1 alpha 1)
- JAK1 (Janus kinase 1)
- HMGB2 (high mobility group box 2)
- PTPRF (protein tyrosine phosphatase receptor type F)
- PBXIP1 (PBX homeobox interacting protein 1)
- NASP (nuclear autoantigenic sperm protein)
- MAP4K4 (mitogen-activated protein kinase kinase kinase kinase 4)
- ECPAS (Ecm29 proteasome adaptor and scaffold)
- WDR6 (WD repeat domain 6)
- IFT81 (intraflagellar transport 81)
- DNAJA1 (DnaJ heat shock protein family (Hsp40) member A1)
- TPR (translocated promoter region, nuclear basket protein)
- RUFY1 (RUN and FYVE domain containing 1)
- NPEPPS (aminopeptidase puromycin sensitive)
- YWHAZ (tyrosine 3-monooxygenase/tryptophan 5-monooxygenase activation protein zeta)
- PRRC2C (proline rich coiled-coil 2C)
- HMGB1 (high mobility group box 1)
- KTN1 (kinectin 1)
- OSBPL8 (oxysterol binding protein like 8)
- KIF5B (kinesin family member 5B)
- IPO5 (importin 5)
- GOLGA3 (golgin A3)
- BCLAF1 (BCL2 associated transcription factor 1)
- G3BP2 (G3BP stress granule assembly factor 2)
- HNRNPCL4 (heterogeneous nuclear ribonucleoprotein C like 4)
- NAMPT (nicotinamide phosphoribosyltransferase)
- MTREX (Mtr4 exosome RNA helicase)
- PAK2 (p21 (RAC1) activated kinase 2)
- AP3B1 (adaptor related protein complex 3 subunit beta 1)
- PRPF3 (pre-mRNA processing factor 3)
- HOOK3 (hook microtubule tethering protein 3)
- LUC7L3 (LUC7 like 3 pre-mRNA splicing factor)
- UBXN7 (UBX domain protein 7)
- GANAB (glucosidase II alpha subunit)
- TARDBP (TAR DNA binding protein)
- HUWE1 (HECT, UBA and WWE domain containing E3 ubiquitin protein ligase 1)
- SEC63 (SEC63 protein translocation regulator)
- DNAJC10 (DnaJ heat shock protein family (Hsp40) member C10)
- OGFR (opioid growth factor receptor)
- TIA1 (TIA1 cytotoxic granule associated RNA binding protein)
- BRIX1 (biogenesis of ribosomes BRX1)
- ALCAM (activated leukocyte cell adhesion molecule)
- PIK3R1 (phosphoinositide-3-kinase regulatory subunit 1)
- EIF4B (eukaryotic translation initiation factor 4B)
- ROCK1 (Rho associated coiled-coil containing protein kinase 1)
- ELOA (elongin A)
- CKAP4 (cytoskeleton associated protein 4)
- NAP1L4 (nucleosome assembly protein 1 like 4)
- CCAR1 (cell division cycle and apoptosis regulator 1)
- FANCI (FA complementation group I)
- LRRFIP1 (LRR binding FLII interacting protein 1)
- DHX40 (DEAH-box helicase 40)
- SRP72 (signal recognition particle 72)
- STAU1 (staufen double-stranded RNA binding protein 1)
- SMARCC1 (SWI/SNF related BAF chromatin remodeling complex subunit C1)
- COPS4 (COP9 signalosome subunit 4)
- AGL (amylo-alpha-1,6-glucosidase and 4-alpha-glucanotransferase)
- SMC4 (structural maintenance of chromosomes 4)
- RBM26 (RNA binding motif protein 26)
- ABCF1 (ATP binding cassette subfamily F member 1)
- PDS5A (PDS5 cohesin associated factor A)
- CCDC88A (coiled-coil and HOOK domain protein 88A)
- HNRNPCL1 (heterogeneous nuclear ribonucleoprotein C like 1)
- COPS6 (COP9 signalosome subunit 6)
- DPYSL2 (dihydropyrimidinase like 2)
- DLGAP5 (DLG associated protein 5)
- NRDC (nardilysin convertase)
- CDC42BPA (CDC42 binding protein kinase alpha)
- ACTN4 (actinin alpha 4)
- PTCD3 (pentatricopeptide repeat domain 3)
- SMARCA1 (SNF2 related chromatin remodeling ATPase 1)
- HNRNPU (heterogeneous nuclear ribonucleoprotein U)
- HNRNPC (heterogeneous nuclear ribonucleoprotein C)
- SUPT5H (SPT5 homolog, DSIF elongation factor subunit)
- ADAR (adenosine deaminase RNA specific)
- TLK2 (tousled like kinase 2)
- WARS1 (tryptophanyl-tRNA synthetase 1)
- LARP1 (La ribonucleoprotein 1, translational regulator)
- ZNF207 (zinc finger protein 207)
- HSPH1 (heat shock protein family H (Hsp110) member 1)
- SYNCRIP (synaptotagmin binding cytoplasmic RNA interacting protein)
- DNMT1 (DNA methyltransferase 1)
- PPP1CB (protein phosphatase 1 catalytic subunit beta)
- PPWD1 (peptidylprolyl isomerase domain and WD repeat containing 1)
- SUPT16H (SPT16 homolog, facilitates chromatin remodeling subunit)
- SMC2 (structural maintenance of chromosomes 2)
- PTPN12 (protein tyrosine phosphatase non-receptor type 12)
- CAPRIN1 (cell cycle associated protein 1)
- PDIA4 (protein disulfide isomerase family A member 4)
- PIK3CA (phosphatidylinositol-4,5-bisphosphate 3-kinase catalytic subunit alpha)
- UBTF (upstream binding transcription factor)
- ITGB1 (integrin subunit beta 1)
- EEF1A1P5 (eukaryotic translation elongation factor 1 alpha 1 pseudogene 5)
- GOLIM4 (golgi integral membrane protein 4)
- PCM1 (pericentriolar material 1)
- SCARB2 (scavenger receptor class B member 2)

Gene list: PMC5955399-oncotarget-09-23274-s008.xlsx-down In 0Bv0A-NGF-TRKA Signalling Pubmed P 1 1E-77 NTRK1
Study: PMC5955399
